# diastrophic dysplasia

Organism: Drosophila melanogaster
Source: Alliance of Genome Resources disease annotations
Evidence codes: IEA electronic annotation

An osteochondrodysplasia that has material basis in abnormal cartilage development due to mutations in the SLC26A2 gene which results in short limb dwarfism.

Associated genes (1):
- Prestin (prestin): implicated via orthology, IEA based on SLC26A2 (Hsa), Slc26a2 (Mmu)

Identifier: DOID:14687
Synonyms: DD; Diastrophic dwarfism; DTD; SULFATE TRANSPORTER-RELATED OSTEOCHONDRODYSPLASIA
Parent terms: is a autosomal recessive disease; is a osteochondrodysplasia; is a Dwarfism
